# intracellularly gated calcium channel activity

Organism: Xenopus tropicalis
Source: Gene Ontology annotations
Aspect: molecular function
Evidence codes: IEA electronic annotation

Enables the transmembrane transfer of a calcium ion by a channel that opens when a specific intracellular ligand has been bound by the channel complex or one of its constituent parts.

Genes annotated directly (2):
- ryr1 (ryanodine receptor 1 (skeletal)): enables, IEA
- ryr3 (ryanodine receptor 3): enables, IEA

Further genes annotated to more specific terms (6):
itpr1, itpr2, itpr3, mcoln1, mcoln2, mcoln3

Identifier: GO:0015278
Synonyms: calcium-release channel activity
Parent terms: is a intracellularly ligand-gated monoatomic ion channel activity; is a ligand-gated calcium channel activity
Child terms with annotated genes: inositol 1,4,5-trisphosphate-gated calcium channel activity (3); calcium-induced calcium release activity (2); NAADP-sensitive calcium-release channel activity (3)
